GO term: cellular response to muramyl dipeptide
Species: Rattus norvegicus
Database: Gene Ontology annotations
Description: Any process that results in a change in state or activity of a cell (in terms of movement, secretion, enzyme production, gene expression, etc.) as a result of a muramyl dipeptide stimulus. Muramyl dipeptide is derived from peptidoglycan.
Identifier: GO:0071225
Parent terms: is a response to muramyl dipeptide; is a cellular response to nitrogen compound; is a cellular response to oxygen-containing compound
Aspect: biological process
Evidence codes: IEA electronic annotation; ISO sequence orthology; ISS sequence or structural similarity

Genes annotated directly (6):
- Vim (vimentin): involved in, ISS; ISO
- Ldoc1 (LDOC1, regulator of NFKB signaling): involved in, ISO
- Arhgef2 (Rho/Rac guanine nucleotide exchange factor 2): involved in, ISS; ISO
- Ptpn22 (protein tyrosine phosphatase, non-receptor type 22): involved in, ISO
- Trim41 (tripartite motif-containing 41): involved in, ISO
- Chmp5 (charged multivesicular body protein 5): involved in, ISS; IEA; ISO

Genes annotated directly: involved in, IEA; ISO (4):
- Irf5 (interferon regulatory factor 5)
- Nod1 (nucleotide-binding oligomerization domain containing 1)
- Nod2 (nucleotide-binding oligomerization domain containing 2)
- Ripk2 (receptor-interacting serine-threonine kinase 2)
